Disease: non-syndromic X-linked intellectual disability 105
Species: Rattus norvegicus
Database: Rat Genome Database disease ontology annotations
Description: A non-syndromic X-linked intellectual disability characterized by borderline to moderate intellectual disability, variable poor or absent speech, and behavioral problems that has material basis in hemizygous mutation in the USP27X gene on chromosome Xp11.23.
Identifier: DOID:0112036
Synonyms: INTELLECTUAL DISABILITY, X-LINKED 105; MRX105; USP27X-RELATED CONDITION; XLID105; X-linked intellectual developmental disorder 105; X-linked mental retardation 105
Parent terms: is a non-syndromic X-linked intellectual disability; is a X-linked recessive disease
Evidence codes: ISO sequence orthology

Genes annotated directly (1):
- Usp27x (ubiquitin specific peptidase 27, X-linked): ISO from OMIM; ISO from ClinVar PMID:25741868
